Organism: Homo sapiens
Source: MSigDB 2026.2.Hs, GO molecular function

Members (432):
AAK1, ABL1, ACVR1, ACVR1B, ACVR1C, ACVR2A, ACVR2B, ACVRL1, AKT1, AKT2, AKT3, ALPK1, ALPK2, ALPK3, AMHR2, ANKK1, ARAF, ATM, ATP23, ATR, AURKA, AURKB, AURKC, BCKDK, BCR,
BLVRA, BMP2K, BMPR1A, BMPR1B, BMPR2, BRAF, BRD2, BRD3, BRD4, BRDT, BRSK1, BRSK2, BUB1, BUB1B, C8orf44-SGK3, CAMK1, CAMK1D, CAMK1G, CAMK2A, CAMK2B, CAMK2D, CAMK2G, CAMK4, CAMKK1, CAMKK2,
CAMKV, CASK, CCND3, CCNK, CDC42BPA, CDC42BPB, CDC42BPG, CDC7, CDK1, CDK10, CDK11A, CDK11B, CDK12, CDK13, CDK14, CDK15, CDK16, CDK17, CDK18, CDK19, CDK2, CDK20, CDK3, CDK4, CDK5,
CDK6, CDK7, CDK8, CDK9, CDKL1, CDKL2, CDKL3, CDKL4, CDKL5, CHEK1, CHEK2, CHUK, CIITA, CILK1, CIT, CLK1, CLK2, CLK3, CLK4, CPNE3, CSNK1A1, CSNK1A1L, CSNK1D, CSNK1E, CSNK1G1,
CSNK1G2, CSNK1G3, CSNK2A1, CSNK2A2, CSNK2A3, CSNK2B, DAPK1, DAPK2, DAPK3, DCAF1, DCLK1, DCLK2, DCLK3, DGKQ, DIPK1C, DMPK, DYRK1A, DYRK1B, DYRK2, DYRK3, DYRK4, EEF2K, EGFR, EIF2AK1, EIF2AK2,
EIF2AK3, EIF2AK4, ERN1, ERN2, FAM20C, FASTK, FJX1, FYN, GAK, GRK1, GRK2, GRK3, GRK4, GRK5, GRK6, GRK7, GSK3A, GSK3B, HASPIN, HIPK1, HIPK2, HIPK3, HIPK4, HJV, HTATIP2,
HUNK, IKBKB, IKBKE, IRAK1, IRAK3, IRAK4, ITPKA, KALRN, KSR1, KSR2, LATS1, LATS2, LIMK1, LIMK2, LMTK1, LMTK2, LMTK3, LRRK1, LRRK2, LTBP1, LTBP4, MAK, MAP2K1, MAP2K2, MAP2K6,
MAP3K1, MAP3K10, MAP3K11, MAP3K12, MAP3K13, MAP3K14, MAP3K15, MAP3K19, MAP3K2, MAP3K20, MAP3K21, MAP3K3, MAP3K4, MAP3K5, MAP3K6, MAP3K7, MAP3K8, MAP3K9, MAP4K1, MAP4K2, MAP4K3, MAP4K4, MAP4K5, MAPK1, MAPK10,
MAPK11, MAPK12, MAPK13, MAPK14, MAPK15, MAPK3, MAPK4, MAPK6, MAPK7, MAPK8, MAPK9, MAPKAP1, MAPKAPK2, MAPKAPK3, MAPKAPK5, MARK1, MARK2, MARK3, MARK4, MAST1, MAST2, MAST3, MAST4, MASTL, MELK,
MINK1, MKNK1, MKNK2, MLST8, MOK, MOS, MTOR, MYLK, MYLK2, MYLK3, MYLK4, MYO3A, MYO3B, NEK1, NEK10, NEK11, NEK2, NEK3, NEK4, NEK5, NEK6, NEK7, NEK8, NEK9, NIM1K,
NLK, NME1, NME7, NRBP1, NRBP2, NRK, NUAK1, NUAK2, OBSCN, OXSR1, PAK1, PAK2, PAK3, PAK4, PAK5, PAK6, PASK, PBK, PCK2, PDIK1L, PDK1, PDK2, PDK3, PDK4, PDPK1,
PGK1, PHKA1, PHKA2, PHKG1, PHKG2, PIK3CA, PIK3CB, PIK3CG, PIK3R4, PIKFYVE, PIM1, PIM2, PIM3, PINK1, PKM, PKMYT1, PKN1, PKN2, PKN3, PLK1, PLK2, PLK3, PLK4, PNCK, PPM1D,
PRKAA1, PRKAA2, PRKAB2, PRKACA, PRKACB, PRKACG, PRKAG1, PRKAG2, PRKAG3, PRKCA, PRKCB, PRKCD, PRKCE, PRKCG, PRKCH, PRKCI, PRKCQ, PRKCZ, PRKD1, PRKD2, PRKD3, PRKDC, PRKG1, PRKG2, PRKX,
PRP4K, PSKH1, PSKH2, PTK2B, RAF1, RICTOR, RIOK1, RIOK2, RIOK3, RIPK1, RIPK2, RIPK3, RIPK4, ROCK1, ROCK2, RPS6KA1, RPS6KA2, RPS6KA3, RPS6KA4, RPS6KA5, RPS6KA6, RPS6KB1, RPS6KB2, RPTOR, RSKR,
SBK1, SBK2, SBK3, SGK1, SGK2, SGK3, SIK1, SIK2, SIK3, SLK, SMG1, SNRK, SOSTDC1, SPEG, SRPK1, SRPK2, SRPK3, STK10, STK11, STK16, STK17A, STK17B, STK24, STK25, STK26,
STK3, STK31, STK32A, STK32B, STK32C, STK33, STK35, STK36, STK38, STK38L, STK39, STK4, STK40, STKLD1, SYK, TAF1, TAF1L, TAOK1, TAOK2, TAOK3, TBK1, TESK1, TESK2, TGFBR1, TGFBR2,
TGFBR3, TGFBR3L, TLK1, TLK2, TNIK, TNK2, TNNI3K, TOP1, TP53RK, TRIO, TRPM6, TRPM7, TSSK1B, TSSK2, TSSK3, TSSK4, TSSK6, TTBK1, TTBK2, TTK, TTN, UHMK1, ULK1, ULK2, ULK3,
VRK1, VRK2, VRK3, WNK1, WNK2, WNK3, WNK4

Gene set: GOMF_PROTEIN_SERINE_THREONINE_KINASE_ACTIVITY
protein serine/threonine kinase activity
Exact source: GO:0004674
